PMC3266662 F3
Homo sapiens, Enrichr library PFOCR Pathways 2023

Study: PMC3266662
Set type: genes read from a pathway figure of a published paper
Resource: https://pfocr.wikipathways.org/

Genes (10):
TAL1 ENO1B LAT CIT RPE ENO2 ENO1 PGK1 GIP MAL
